# TG(18:1(11Z)/18:3(9Z,12Z,15Z)/20:4(8Z,11Z,14Z,17Z))

Organism: Homo sapiens
Source: Harmonizome dataset HMDB Metabolites of Enzymes
Set type: metabolite
Association: protein-metabolite associations by manual literature curation
Measurement: association by literature curation

Genes (34):
APOA1 APOA4 APOA5 APOB APOC3 APOE CD36 CEL CES1 CETP CPT1A CPT1B CPT2 DGAT1 DGAT2 LIPA LIPC LIPE LIPF LIPG LPL MGLL MOGAT1 MOGAT2 MOGAT3
MTTP P4HB PLB1 PNLIP PNLIPRP1 PNLIPRP2 PNPLA3 PNPLA4 SLC27A1

Link: http://www.hmdb.ca/metabolites/HMDB49571
